# Interleukin-35 Signalling

Organism: Homo sapiens
Source: Harmonizome dataset Reactome Pathways 2024
Set type: pathway
Association: protein-pathway associations from curated pathways
Measurement: association by literature curation

Genes (12):
STAT4, IL12RB2, JAK1, IL27RA, IL6ST, CANX, STAT3, IL12A, EBI3, STAT1, TYK2, JAK2

Link: https://reactome.org/PathwayBrowser/#/R-HSA-8984722
